Organism: Homo sapiens
Source: Enrichr library Rummagene transcription factors
Set type: gene sets mined from supplementary tables of open-access papers
Resource: https://rummagene.com/

Genes (15):
ZNF117, ZNF267, ZNF316, ZNF490, ZNF595, ZNF670, ZNF708, ZNF716, ZNF718, ZNF726, ZNF728, ZNF732, ZNF836, ZNF841, ZNF90

Gene set: PMC10298087-ijms-24-09830.pdf-0-ZNF12 ZNF12
Study: PMC10298087
